BRL-15572
Homo sapiens, Probes & Drugs

Targets (18):
- BLM (BLM RecQ like helicase): biochemical pActivity 4.95
- GMNN (geminin DNA replication inhibitor): biochemical pActivity 4.95
- HTR1A (5-hydroxytryptamine receptor 1A): partial agonist; biochemical pActivity 7.7
- HTR1B (5-hydroxytryptamine receptor 1B): partial agonist; biochemical pActivity 6.1
- HTR1D (5-hydroxytryptamine receptor 1D): partial agonist; biochemical pActivity 7.9
- HTR1E (5-hydroxytryptamine receptor 1E): partial agonist; biochemical pActivity 5.2
- HTR1F (5-hydroxytryptamine receptor 1F): partial agonist; biochemical pActivity 6.0
- HTR2A (5-hydroxytryptamine receptor 2A): agonist; biochemical pActivity 6.6
- HTR2B (5-hydroxytryptamine receptor 2B): partial agonist; biochemical pActivity 7.4
- HTR2C (5-hydroxytryptamine receptor 2C): partial agonist; biochemical pActivity 6.2
- HTR6 (5-hydroxytryptamine receptor 6): partial agonist; biochemical pActivity 5.9
- HTR7 (5-hydroxytryptamine receptor 7): biochemical pActivity 6.3
- KMT2A (lysine methyltransferase 2A): biochemical pActivity 5.05
- LMNA (lamin A/C): biochemical pActivity 8.3
- MEN1 (menin 1): biochemical pActivity 5.05
- NFO: biochemical pActivity 4.45
- NPSR1 (neuropeptide S receptor 1): biochemical pActivity 4.8
- PMP22 (peripheral myelin protein 22): biochemical pActivity 4.17
